Organism: Sus scrofa
Source: Gene Ontology annotations
Aspect: cellular component
Evidence codes: IBA biological aspect of ancestor; IEA electronic annotation

Genes annotated directly (1):
- IFT20 (intraflagellar transport 20): part of, IBA

Genes annotated directly: part of, IEA (5):
IFT22, IFT25, IFT80, IFT81, IFT88

Further genes annotated to more specific terms (17):
- IFT52 (intraflagellar transport 52)
- WDR35 (WD repeat domain 35)
- IFT27 (intraflagellar transport 27)
- IFT46 (intraflagellar transport 46)
- TTC21B (tetratricopeptide repeat domain 21B)
- IFT140 (intraflagellar transport 140)
- IFT57 (intraflagellar transport 57)
- IFT172 (intraflagellar transport 172)
- IFT54 (intraflagellar transport 54)
- IFT56 (intraflagellar transport 56)
- IFT38 (intraflagellar transport 38)
- IFT74 (intraflagellar transport 74)
- TTC21A (tetratricopeptide repeat domain 21A)
- IFT43 (intraflagellar transport 43)
- IFT122 (intraflagellar transport 122)
- UBXN10 (UBX domain protein 10)
- WDR19 (WD repeat domain 19)

GO term: intraciliary transport particle
A nonmembrane-bound oligomeric protein complex that participates in bidirectional transport of molecules (cargo) along axonemal microtubules.
Identifier: GO:0030990
Synonyms: intraflagellar transport complex; intraflagellar transport particle
Parent terms: is a protein-containing complex
Child terms with annotated genes: intraciliary transport particle A (19); intraciliary transport particle B (15)
